GO0035988 chondrocyte proliferation
Rattus norvegicus, miEAA, miRWalk GO mature

microRNAs (3):
- rno-miR-30c-5p
- rno-miR-133b-3p
- rno-miR-133a-3p
